GO term: cholesterol biosynthetic process
Species: Rattus norvegicus
Database: Gene Ontology annotations
Description: The chemical reactions and pathways resulting in the formation of cholesterol, cholest-5-en-3 beta-ol, the principal sterol of vertebrates and the precursor of many steroids, including bile acids and steroid hormones.
Identifier: GO:0006695
Synonyms: cholesterol anabolism; cholesterol biosynthesis; cholesterol formation; cholesterol synthesis
Parent terms: is a cholesterol metabolic process; is a sterol biosynthetic process; is a secondary alcohol biosynthetic process
Aspect: biological process
Evidence codes: IBA biological aspect of ancestor; IDA direct assay; IEA electronic annotation; IMP mutant phenotype; ISO sequence orthology; ISS sequence or structural similarity; NAS non-traceable author statement; TAS traceable author statement

Genes annotated directly (23):
- Hmgcr (3-hydroxy-3-methylglutaryl-CoA reductase): acts upstream of or within, ISO | involved in, ISO
- Fdps (farnesyl diphosphate synthase): involved in, TAS PMID:1321149; ISO
- Apoa1 (apolipoprotein A1): acts upstream of or within, ISO
- Cyp51 (cytochrome P450, family 51): involved in, IDA PMID:7581240; IEA; ISO
- Spatc1l (spermatogenesis and centriole associated 1-like): involved in, IEA
- Hsd17b7 (hydroxysteroid (17-beta) dehydrogenase 7): acts upstream of or within, ISO | involved in, ISS; IBA; ISO
- Idi1 (isopentenyl-diphosphate delta isomerase 1): involved in, TAS PMID:9228075; ISO
- LOC120102490 (insulin-induced gene 1 protein-like): involved in, IBA
- Insig1 (insulin induced gene 1): acts upstream of or within, ISO | involved in, IBA; ISO
- Dhcr7 (7-dehydrocholesterol reductase): involved in, IDA PMID:10329655; TAS PMID:12031495; IMP PMID:9831636; IBA; 2 more
- Insig2 (insulin induced gene 2): acts upstream of or within, ISO | involved in, ISS; IBA; IEA; ISO
- Lbr (lamin B receptor): involved in, ISS; IBA; IEA; ISO
- Pmvk (phosphomevalonate kinase): involved in, NAS PMID:10191291; IEA; IBA; ISO
- Dhcr24 (24-dehydrocholesterol reductase): acts upstream of or within, ISO | involved in, ISS; IEA; ISO
- Lipa (lipase A, lysosomal acid type): acts upstream of or within, ISO
- Mvd (mevalonate diphosphate decarboxylase): involved in, NAS PMID:11767099; IEA; ISO
- Ebp (EBP, cholestenol delta-isomerase): involved in, IDA PMID:11171067; TAS PMID:11171067; IBA; IEA; 1 more
- Cftr (CF transmembrane conductance regulator): acts upstream of or within, ISO
- Sc5d (sterol-C5-desaturase): involved in, IDA PMID:4019441; IDA PMID:7961720; IEA; ISO
- Fdft1 (farnesyl diphosphate farnesyl transferase 1): involved in, IMP PMID:16440058; IBA; ISO
- AABR07021955.1: involved in, IEA
- Mvk (mevalonate kinase): involved in, TAS PMID:2158094; IBA; ISO
- Lss (lanosterol synthase): involved in, IDA PMID:1429550; IMP PMID:16440058; IDA PMID:7568116; IBA; 2 more

Genes annotated directly: involved in, ISO (5):
Ces1d, Hmgcs1, Npc1l1, Acat2, Arv1

Genes annotated directly: involved in, IEA; ISO (5):
G6pd, Msmo1, Nsdhl, Sqle, Tm7sf2
